BTNL3 (Homo sapiens): relations recorded in curated interaction databases

BTNL3 interacts with ABCA2 (BioGRID) [PMID 33961781]; ACP2 (IntAct/BioGRID) [PMID 28514442]; ATF6 (BioGRID) [PMID 33961781]; ATF6B (BioGRID) [PMID 33961781]; ATP2A3 (IntAct/BioGRID) [PMID 28514442]; BTNL8 (IntAct) [PMID 29339503]; C1orf43 (BioGRID) [PMID 33961781]; C2CD2L (BioGRID) [PMID 33961781]; CGRRF1 (BioGRID) [PMID 33961781]; CYB5R1 (BioGRID) [PMID 33961781]; CYP20A1 (IntAct/BioGRID) [PMID 28514442, 33961781]; DAG1 (BioGRID) [PMID 33961781]; ECEL1 (BioGRID) [PMID 33961781]; EEF1A2 (IntAct/BioGRID) [PMID 28514442]; EMC1 (BioGRID) [PMID 33961781]; FAM171A2 (IntAct/BioGRID) [PMID 28514442, 33961781]; FNDC3A (BioGRID) [PMID 33961781]; HMGCR (BioGRID) [PMID 33961781]; ITGA5 (IntAct/BioGRID) [PMID 28514442]; ITGA6 (BioGRID) [PMID 33961781]; NDUFB3 (BioGRID) [PMID 33961781]; NOTCH3 (BioGRID) [PMID 33961781]; NUP85 (HPRD) [PMID 10893222]; PDZD8 (BioGRID) [PMID 33961781]; PLXNA2 (BioGRID) [PMID 33961781].
BTNL3 interacts with PLXNB2 (BioGRID) [PMID 33961781]; RAB4A (HPRD) [PMID 11243854]; RNF130 (BioGRID) [PMID 33961781]; RNF44 (BioGRID) [PMID 33961781]; SCARB1 (IntAct/BioGRID) [PMID 28514442]; SLC25A51 (IntAct/BioGRID) [PMID 28514442]; SLC25A52 (BioGRID) [PMID 33961781]; TYW1 (BioGRID) [PMID 33961781].